Disease: silicosis
Species: Homo sapiens
Database: Rat Genome Database disease ontology annotations
Description: A pneumoconiosis that is an inflammation and scarring of the upper lobes of the lungs causing nodular lesions resulting from inhalation of silica, quartz or slate particles.
Identifier: DOID:10325
Synonyms: pneumoconiosis due to silicates; silica pneumoconiosis; silicoses; silicotic fibrosis of lung
Parent terms: is a pneumoconiosis
Child terms with annotated genes: Silicotuberculosis (1)
Evidence codes: EXP inferred from experiment; IAGP association of genotype and phenotype; IDA direct assay; IEP expression pattern; ISO sequence orthology

Genes annotated directly (47):
- FTO (FTO alpha-ketoglutarate dependent dioxygenase): EXP from CTD PMID:37979906
- HMOX1 (heme oxygenase 1): IEP PMID:16858012; ISO PMID:16858012
- NPM1 (nucleophosmin 1): EXP from CTD PMID:37399107
- PDZRN4 (PDZ domain containing ring finger 4): EXP from CTD PMID:24986923
- CD36 (CD36 molecule (CD36 blood group)): treatment, ISO PMID:24053919
- ARPC2 (actin related protein 2/3 complex subunit 2): ISO PMID:18685790
- PTEN (phosphatase and tensin homolog): EXP from CTD PMID:27621875
- CPM (carboxypeptidase M): EXP from CTD PMID:24986923
- TNFRSF1A (TNF receptor superfamily member 1A): ISO PMID:11208652
- TNFRSF1B (TNF receptor superfamily member 1B): ISO PMID:11208652
- HNRNPA3 (heterogeneous nuclear ribonucleoprotein A3): ISO PMID:19534998
- HLA-DQB1 (major histocompatibility complex, class II, DQ beta 1): IAGP PMID:11776400
- SPARC (secreted protein acidic and cysteine rich): EXP from CTD PMID:38403151
- ALB (albumin): EXP from CTD PMID:38403151
- RTEL1 (regulator of telomere elongation helicase 1): ISO PMID:29230030
- MT-CO2 (mitochondrially encoded cytochrome c oxidase II): EXP from CTD PMID:38403151
- AHR (aryl hydrocarbon receptor): EXP from CTD PMID:22273745
- IL17A (interleukin 17A): ISO PMID:20421647 | treatment, ISO PMID:39550922
- MOXD1 (monooxygenase DBH like 1): EXP from CTD PMID:38403151
- CSF2 (colony stimulating factor 2): ISO PMID:21505002
- MMP13 (matrix metallopeptidase 13): ISO PMID:9614183
- ARG1 (arginase 1): EXP from CTD PMID:15292275; ISO PMID:17365572
- CTLA4 (cytotoxic T-lymphocyte associated protein 4): IEP PMID:16831302
- CCL7 (C-C motif chemokine ligand 7): ISO PMID:21830856
- IFT88 (intraflagellar transport 88): ISO PMID:32042332
- JUN (Jun proto-oncogene, AP-1 transcription factor subunit): EXP from CTD PMID:27621875
- CHIT1 (chitinase 1): IDA PMID:37733997
- MARCO (macrophage receptor with collagenous structure): treatment, ISO PMID:30391304
- AOC2 (amine oxidase copper containing 2): EXP from CTD PMID:38403151
- TNF (tumor necrosis factor): IAGP PMID:11264025 | treatment, ISO PMID:25199287; ISO PMID:39550922
- LPCAT1 (lysophosphatidylcholine acyltransferase 1): ISO PMID:36099794
- CAV1 (caveolin 1): EXP from CTD PMID:36053221
- C3 (complement C3): IAGP PMID:12096683
- PRKCB (protein kinase C beta): ISO PMID:14680365
- IL1B (interleukin 1 beta): EXP from CTD PMID:23640035 | treatment, ISO PMID:39550922
- IL2RA (interleukin 2 receptor subunit alpha): ISO PMID:21072213
- TERT (telomerase reverse transcriptase): ISO PMID:29230030
- NOS2 (nitric oxide synthase 2): EXP from CTD PMID:15292275; ISO PMID:15205031
- IL1RN (interleukin 1 receptor antagonist): susceptibility, IAGP PMID:11264025 | treatment, ISO PMID:23842733
- IL6 (interleukin 6): treatment, ISO PMID:39550922
- KIF3A (kinesin family member 3A): IEP PMID:32042332; ISO PMID:32042332
- ELN (elastin): ISO PMID:7573374
- LOX (lysyl oxidase): EXP from CTD PMID:38403151
- EGR1 (early growth response 1): ISO PMID:15033019
- IL17F (interleukin 17F): IAGP PMID:25374205 | disease progression, IAGP PMID:28481151 | treatment, ISO PMID:39550922
- CCL2 (C-C motif chemokine ligand 2): EXP from CTD PMID:26163174
- CHIA (chitinase acidic): ISO PMID:18685790

Shown not to apply (1):
- IL17F : no association, IAGP PMID:25374205

Further genes annotated to more specific terms (1):
STING1
